Organism: Homo sapiens
Source: Gene Ontology annotations (part 1 of 3)
Aspect: cellular component
Evidence codes: HDA high-throughput direct assay; IBA biological aspect of ancestor; IDA direct assay; IEA electronic annotation; IMP mutant phenotype; IPI physical interaction; ISS sequence or structural similarity; NAS non-traceable author statement; TAS traceable author statement

Genes annotated directly (344):
- AATF: located in, IDA; NAS PMID:34516797; IEA
- ABL1: located in, IDA PMID:12944467; IDA PMID:17626041
- ACTR6: located in, IDA PMID:26164235; IEA
- ADAR: is active in, IDA PMID:12665561; IBA | located in, IDA; IEA
- ADARB1: is active in, IBA | located in, IDA PMID:18178553; IDA PMID:21289159; IDA PMID:32220291; IEA
- AEN: located in, IDA; IDA PMID:18264133; IEA
- AKAP8: located in, IEA | part of, IDA PMID:26683827
- ALKBH2: located in, IDA PMID:23972994; IEA
- ANG (angiogenin): located in, IDA; ISS; IEA
- ANP32B (acidic nuclear phosphoprotein 32 family member B): colocalizes with, IDA PMID:9285060
- AOPEP: is active in, IBA | located in, IEA | part of, ISS
- APEX1: located in, IDA PMID:17148573; IDA PMID:19188445; IEA
- APTX (aprataxin): located in, IDA; IDA PMID:15044383; IDA PMID:16777843; IEA
- ARFGEF1: located in, IDA PMID:14973189; IEA
- ARL4A: located in, IDA PMID:10980193; IEA
- ATM: located in, IDA PMID:27829214
- BAZ1B: located in, NAS PMID:23555303
- BAZ2A: located in, NAS PMID:16678107; ISS; IEA
- BEND3: located in, IDA PMID:26100909; IEA
- BLM: located in, IDA PMID:10779560
- BMS1: is active in, IBA | located in, IDA; NAS PMID:34516797; ISS; IEA
- BNC1: located in, ISS PMID:11152639
- BYSL (bystin like): is active in, IBA | located in, IDA; IDA PMID:26711351; IEA
- C11orf98: located in, IDA PMID:28589727; IEA
- C1D: is active in, IBA | located in, IDA; TAS; IEA
- C6orf89: located in, IDA PMID:23460338; IEA
- CAPG: located in, IDA PMID:18938132
- CAPN3: located in, IDA PMID:27657329; IEA
- CASK: located in, IDA PMID:18664494 | part of, IDA PMID:18664494
- CASP1: located in, NAS PMID:28263976
- CASP2: located in, NAS PMID:28432080
- CASP6: located in, IDA PMID:11753564
- CBX5: located in, IDA PMID:9636146; IEA
- CCDC86: is active in, IBA | located in, IDA; IDA PMID:36695333; IEA
- CCND2: located in, IDA PMID:18827403
- CCNO: located in, IDA; IDA PMID:28860486; IEA
- CDC14B: is active in, IBA | located in, IDA PMID:18662541; IEA
- CDK4: located in, IDA; IDA PMID:18827403
- CDK8: located in, IDA PMID:22869755
- CDKN1A (cyclin dependent kinase inhibitor 1A): located in, IDA PMID:22869755
- CDKN2A: located in, IDA PMID:10360174; IDA PMID:16173922; IDA PMID:17110379; IDA PMID:18305112; 3 more
- CDKN2AIP: is active in, IBA | located in, IDA PMID:12154087
- CEBPA: located in, IDA PMID:20075868; IEA
- CEP85: located in, IDA; IDA PMID:21399614; IEA
- CERKL: located in, IDA PMID:19158957; IDA PMID:19501188; IEA
- CIAPIN1: located in, IDA PMID:16957168; IEA
- COIL: located in, IDA PMID:12757932
- CRADD: located in, NAS PMID:28432080
- CTCF: located in, IDA PMID:16595548
- DCAF13: located in, IDA; IDA PMID:30111536; NAS PMID:34516797; IEA
- DDB1: is active in, IDA PMID:11673459
- DDX11: located in, IDA; IDA PMID:26089203; IDA PMID:9013641; IEA
- DDX18: is active in, IBA | located in, IDA; IDA PMID:16963496; IEA
- DDX21: is active in, IBA | located in, IDA; NAS PMID:23555303; IDA PMID:28790157; TAS PMID:8614622; 1 more
- DDX27: is active in, IBA | located in, IDA PMID:25825154; IEA
- DDX31 (DEAD-box helicase 31): located in, IDA; IDA PMID:23019224; IEA
- DDX47: located in, IDA; IDA PMID:16963496; IEA
- DDX5: located in, IDA; IDA PMID:10837141; IEA
- DDX54: is active in, IBA | located in, IDA PMID:12466272; IEA
- DDX56: is active in, IBA | located in, IDA; TAS PMID:10749921; IDA PMID:33109765; IEA
- DEDD: is active in, IBA | located in, TAS PMID:9774341; ISS; IEA
- DEDD2: is active in, IBA | located in, IDA PMID:11741985; IEA
- DEK: located in, NAS PMID:23555303
- DHX33: is active in, IBA | located in, IDA; IDA PMID:21930779; IEA
- DHX37: is active in, IBA | located in, IDA PMID:31337883; IEA
- DIMT1: is active in, IBA | located in, IDA; IDA PMID:25851604; IEA
- DIS3: located in, TAS
- DKC1: located in, TAS PMID:10556300; IEA
- DNAJB9: located in, ISS
- DNAJC2: part of, IDA PMID:28416769
- DNTTIP2: is active in, IBA | located in, IDA; NAS PMID:34516797; IEA
- EBNA1BP2 (EBNA1 binding protein 2): is active in, IBA | located in, IDA; IDA PMID:16263084; IDA PMID:2879624; IEA
- EEF1A1: located in, IDA PMID:9852145; IEA
- ELP3: located in, IDA PMID:11714725
- EMG1: located in, IDA; IDA PMID:27798105; NAS PMID:34516797; ISS; 1 more
- ENDOV: is active in, IBA | located in, IDA PMID:23139746; IDA PMID:31703097; IEA
- ERCC6: located in, IDA PMID:16107709; IDA PMID:17626041; NAS PMID:23555303
- ERI1: is active in, IBA | located in, IDA PMID:16912046; ISS; IEA
- ERVK-6: located in, IMP PMID:10516058; IDA PMID:10557333; IEA
- EXOSC1: located in, IDA PMID:11812149; IDA PMID:20531386; TAS; IEA
- EXOSC10: is active in, IBA | located in, IDA; TAS PMID:1383382; IDA PMID:20531386; TAS; 1 more
- EXOSC2: located in, IDA; IDA PMID:20531386; TAS; IEA
- EXOSC3 (exosome component 3): located in, IDA PMID:20531386; IDA PMID:20531389; TAS; IEA
- EXOSC4: is active in, IBA | located in, NAS PMID:11110791; IDA PMID:20531386; TAS; IEA
- EXOSC5: is active in, IBA | located in, IDA; NAS PMID:11110791; IDA PMID:20531386; TAS; 1 more
- EXOSC6: is active in, IBA | located in, IDA PMID:20531386; TAS; IEA
- EXOSC7: located in, IDA PMID:20531386; TAS; IEA
- EXOSC8 (exosome component 8): located in, IDA PMID:20531386; TAS; IEA
- EXOSC9: located in, IDA; TAS PMID:2007859; IDA PMID:20531386; IDA PMID:22791713; 3 more
- FBL: located in, IDA PMID:15494374; IDA PMID:16687569; IDA PMID:17158916; IDA PMID:19208757; 5 more
- FBLL1: is active in, IDA PMID:39570315 | located in, IPI PMID:39570315; IEA
- FBXW7: located in, IDA PMID:17558397; IDA PMID:28007894; IEA
- FCF1: located in, NAS PMID:34516797; IEA
- FGF12 (fibroblast growth factor 12): located in, IDA PMID:36411431
- FLNA: part of, IMP PMID:22307607
- FMN2: located in, IDA PMID:23375502; IEA
- FMR1: located in, TAS PMID:16407062; IDA PMID:16571602; IDA PMID:24658146; IEA
- FSAF1: located in, NAS PMID:34516797; IEA
- FXR1: located in, TAS PMID:10888599
- GCFC2: located in, IDA PMID:24304693; IEA
- GEMIN4: is active in, IBA | located in, IDA PMID:10725331; TAS PMID:10725331; IEA
- GET3: located in, IDA; TAS PMID:9736449; IEA
- GNL3: is active in, IBA | located in, IDA; IDA PMID:22641345; ISS; IEA
- GNL3L: is active in, IBA | located in, IDA; IDA PMID:18082603; IEA
- GTF2H5: located in, IDA PMID:23562818
- H1-2: is active in, IDA PMID:29301938 | located in, IDA; IEA
- HABP4: located in, IDA PMID:19523114; IEA
- HEATR1: located in, IDA PMID:17699751; NAS PMID:34516797; IDA PMID:38225354; IEA
- HJURP: located in, IDA; IDA PMID:19410545; IEA
- IFI16: is active in, IBA | located in, IDA; IDA PMID:14654789
- ILF2: located in, IDA PMID:11790298; IEA
- IMP3: located in, IDA; IDA PMID:12655004; NAS PMID:12655004; NAS PMID:34516797; 1 more
- IMP4: is active in, IBA | located in, IDA; IDA PMID:12655004; NAS PMID:12655004; NAS PMID:34516797; 1 more
- IPPK: located in, IMP PMID:23203802
- ISG20: located in, IDA PMID:16514659; IEA
- JMJD6: located in, IDA PMID:21060799; IEA
- KAT5: located in, IDA PMID:16387653; IEA
- KIF20B: located in, IDA PMID:11470801; IEA
- KRR1: located in, IDA; NAS PMID:34516797; IEA
- L1RE1: located in, IDA PMID:17562864; IEA
- LAS1L: located in, IDA PMID:31288032; IEA
- LIAT1: is active in, IBA; ISS PMID:33443146 | located in, IEA
- LYAR: is active in, IBA | located in, IDA; IDA PMID:24495227; IDA PMID:31413131; IDA PMID:31504794; 1 more
- MACROH2A1: located in, IDA PMID:24071584
- MARCHF6-DT (MARCHF6 divergent transcript): is active in, IDA PMID:35219381 | located in, IEA
- MARS1: located in, IDA PMID:10791971; IEA
- MCRS1: located in, IDA PMID:16571602; IEA
- MDFIC: is active in, IBA | located in, IDA PMID:10671520; IDA PMID:11139147; IEA
- MDM2: is active in, IBA | located in, IDA PMID:10707090; IMP PMID:11718560; IDA PMID:22869143; IEA
- MEAF6 (MYST/Esa1 associated factor 6): located in, IDA PMID:18794358; IEA
- MED1: located in, IDA PMID:16314496
- METTL18 (methyltransferase 18, RPL3 N3(tau)-histidine): located in, IDA PMID:33693809; IEA
- MKI67: located in, IDA; IDA PMID:17577209; IEA
- MORF4L2: located in, IDA PMID:10942595
- MPHOSPH10 (M-phase phosphoprotein 10): located in, IDA; NAS PMID:12655004; NAS PMID:34516797; IDA PMID:9450966; 1 more
- MPHOSPH6: is active in, IBA | located in, IDA; TAS; IEA
- MRM2: located in, IDA PMID:11827451
- MTREX: located in, TAS; IEA
- MYBBP1A (MYB binding protein 1a): is active in, IBA | located in, IDA; IDA PMID:21471221; NAS PMID:23555303; IEA; 1 more
- MYC: located in, IDA PMID:17558397; IDA PMID:25775507; IDA PMID:38225354; IEA
- MYG1: is active in, IDA PMID:31081026 | located in, IEA
- MYO1C (myosin IC): located in, NAS PMID:23555303; IEA
- NANOG: located in, IDA PMID:20458727
- NAT10: located in, IDA; IDA PMID:18082603; NAS PMID:34516797; IEA
- NBN: located in, IDA PMID:10888888
- NEK11 (NIMA related kinase 11): located in, IDA PMID:15161910; IEA
- NF2: located in, IDA PMID:9537418
- NGDN: located in, IDA; NAS PMID:34516797; IEA
- NIFK: is active in, IBA | located in, IDA; IDA PMID:11342549; IEA
- NKRF: located in, IDA; IEA | is active in, IBA
- NLRP1: located in, NAS PMID:28263976
- NMD3: located in, IDA; IDA PMID:12773398; IDA PMID:23782956
- NOAZFP: located in, IDA; IDA PMID:10593942; IDA PMID:37254218; IEA
- NOC2L (NOC2 like nucleolar associated transcriptional repressor): is active in, IBA | located in, IDA; IDA PMID:20123734; IEA
- NOC4L (nucleolar complex associated 4 homolog): located in, IDA; NAS PMID:34516797; ISS; IEA
- NOL11: is active in, IBA | located in, IDA; IDA PMID:22916032; NAS PMID:34516797; IEA
- NOL3: located in, IDA PMID:10196175; TAS PMID:10196175; IEA
- NOL4: located in, TAS PMID:9813152; IEA
- NOL6: located in, IDA; NAS PMID:34516797; ISS; IEA; 1 more
- NOL8: is active in, IBA | located in, IDA; IDA PMID:14660641; IDA PMID:15132771; IDA PMID:16963496; 1 more
- NOL9: located in, IDA; TAS PMID:21063389; IDA PMID:31288032; IEA
- NOLC1: is active in, IBA | located in, IDA PMID:36411431; TAS PMID:7657714; IEA
- NOM1: is active in, IBA | located in, IDA; IDA PMID:15715967; IDA PMID:17965019; IEA
- NOP14: located in, IDA; IDA PMID:27798105; NAS PMID:34516797; ISS; 1 more
- NOP2 (NOP2 nucleolar protein): is active in, IBA | located in, IDA; HDA PMID:16791210; IDA PMID:36161484; IDA PMID:8089149; 1 more
- NOP53: is active in, IBA | located in, IDA; IDA PMID:20042497; IDA PMID:22522597; IDA PMID:24923447; 4 more
- NOP56: located in, NAS PMID:34516797; IPI PMID:39570315; TAS PMID:9372940; IEA
- NOP58: located in, TAS PMID:10925205; IDA PMID:16687569; IDA PMID:33367824; NAS PMID:34516797; 2 more
- NOX4: located in, IDA PMID:23393389; IEA
- NPM1: is active in, IBA | located in, IDA; IDA PMID:11420665; IDA PMID:12080348; IDA PMID:16041368; 9 more
- NRDE2: located in, IDA PMID:30842217; IEA
- NSUN2: located in, IDA PMID:17071714; IEA
- NSUN5: is active in, IBA | located in, IDA; IDA PMID:31722427; IEA
- NUCLEOLIN: located in, IDA; IDA PMID:12944467; IDA PMID:19393617; TAS PMID:2394707; 2 more
- NUDT16: located in, IDA; IDA PMID:20385596; IEA
- NUFIP1 (nuclear FMR1 interacting protein 1): located in, IDA; IDA PMID:12941608
- NVL: colocalizes with, IDA PMID:26456651 | located in, IDA; IDA PMID:15469983; IDA PMID:22226966; IEA
- OARD1: located in, IDA; IDA PMID:29712969; IEA
- OASL: located in, IDA PMID:9826176; IEA
- P3H4: located in, TAS PMID:8862517
- PA2G4: located in, IDA PMID:16832058; IDA PMID:19037095; IEA
- PANO1: located in, IDA PMID:22094112; IEA
- PARN: located in, IDA PMID:22442037; IEA
- PARP1: is active in, IBA | located in, IDA; IDA PMID:16107709; IDA PMID:9518481; IEA
- PARP2: is active in, IBA | located in, IDA; IDA PMID:15615785; IEA
- PDCD2: located in, IDA PMID:33245768; IEA
- PES1: located in, IDA; IDA PMID:16738141; IEA
- PHF2: located in, IDA; IDA PMID:20129925; IEA
- PHF6: located in, IDA; IDA PMID:22720776; IEA
- PHF8: located in, IDA PMID:20208542; IEA
- PIDD1: located in, NAS PMID:28432080
- PIH1D1: located in, IDA PMID:22368283
- PIMREG: located in, IDA PMID:16491119; IEA
- PIN4: located in, IDA; IDA PMID:19369196; IEA
- PINX1: is active in, IBA | located in, IDA; IDA PMID:11701125; IDA PMID:19265708; IDA PMID:19393617; 4 more
- PLK3: located in, IDA PMID:17264206; IEA
- PLSCR1: located in, IDA PMID:17567603 | part of, IDA PMID:24356419
- PML: located in, IDA PMID:15195100; IDA PMID:16778193; IEA
- PNMA1: located in, IDA PMID:10050892; IEA
- PNO1: located in, IDA; IDA PMID:15497447; NAS PMID:34516797; IEA
- POLA1: located in, IDA PMID:9518481
- POLGARF: located in, IDA PMID:32958672; IEA
- POLR1G: located in, TAS PMID:9426281; IEA
- POP4: located in, IDA; IDA PMID:10444065; IEA
- POP5: is active in, IBA | located in, IDA; IDA PMID:11413139; IEA
- POP7: located in, IDA; IDA PMID:20215441; IEA
- PPID: located in, IDA; IDA PMID:11525244; IEA
- PPP1CC: located in, IDA PMID:11739654; IEA
- PRKDC: located in, IDA PMID:27829214; IDA PMID:32103174; IEA
- PRKRIP1 (PRKR interacting protein 1): is active in, IBA | located in, ISS; IEA
- PTBP1: located in, TAS PMID:1641332; IMP PMID:40965981
- PUM3: is active in, IBA | located in, IDA; IDA PMID:21266351; IEA
- PWP1: located in, IDA PMID:29065309; IEA
- PWP2: located in, IDA; NAS PMID:34516797; IEA
- PYCARD: located in, IDA; NAS PMID:28263976
- RAD17: located in, IDA PMID:10593953
- RAN: located in, IDA PMID:18938132
- RBIS: is active in, IBA | located in, IDA; IDA PMID:26711351; IEA
- RBM10: is active in, IDA PMID:35393574 | located in, IEA
- RBM19: is active in, IBA | located in, IDA; IDA PMID:16027046; ISS; IEA
- RBM4: located in, IDA PMID:12628928; IDA PMID:16907643; IEA
- RBPJ: located in, IDA PMID:9874765
- RCL1: located in, NAS PMID:34516797; IEA
- RMP64: located in, IDA; ISS; IEA
- RNF20: located in, IDA PMID:19037095
- RPF1: is active in, IBA | located in, IDA; IDA PMID:12429849; IEA
- RPL11: located in, IDA PMID:15195100; HDA PMID:16791210; IDA PMID:23776465; IEA
- RPL13A: located in, HDA PMID:16791210
- RPL23: located in, IDA PMID:15314173; IDA PMID:19160485; IEA
- RPL23A (ribosomal protein L23a): located in, HDA PMID:16791210
- RPL26: located in, IDA PMID:16213212
- RPL3: located in, IDA; HDA PMID:16791210; IDA PMID:16963496; TAS PMID:2891103; 1 more
- RPL35: located in, TAS PMID:2891103
- RPL36: located in, IDA; HDA PMID:16791210
- RPL4: located in, HDA PMID:16791210
- RPL5: located in, IDA; IDA PMID:15469983; HDA PMID:16791210; IDA PMID:24120868; 1 more
- RPL7: located in, HDA PMID:16791210
- RPL7A: located in, HDA PMID:16791210 | part of, IDA PMID:25294810
- RPP14: is active in, IBA | located in, IDA PMID:10444065; IEA
- RPP38: located in, IDA; IDA PMID:10444065; IEA
- RPS10: located in, IDA PMID:20159986; IEA
- RPS11 (ribosomal protein S11): located in, HDA PMID:16791210; IEA
- RPS13: located in, IDA PMID:17881366; IEA
- RPS14: located in, IDA PMID:9152021; IEA
- RPS19: located in, IDA PMID:12586610; IDA PMID:16289379; IDA PMID:17517689; IEA
- RPS19BP1: is active in, IBA | located in, IDA; IEA; ISS PMID:16289379
- RPS25: located in, IDA PMID:10050887
- RPS27A: located in, IDA; HDA PMID:16791210; IEA
- RPS3: located in, IDA PMID:19460357; IEA
- RPS3A: located in, IDA; IDA PMID:15572026; HDA PMID:16791210; IEA
- RPS6: located in, IDA PMID:8590812; IEA
- RPS7: located in, IDA PMID:11823430; IEA
- RPS9: located in, IDA PMID:18420587; IEA
- RRN3: located in, IDA; IEA | part of, IDA PMID:28334682
- RRP1: located in, IDA; HDA PMID:16780588; IEA
- RRP1B: located in, IDA; IDA PMID:20040599; IDA PMID:26311876; IEA
- RRP36: is active in, IBA | located in, IDA; IDA PMID:20038530; IEA
- RRP7A (ribosomal RNA processing 7 homolog A): located in, IDA; IDA PMID:33199730; NAS PMID:34516797; IEA
- RRP8: located in, IDA; IDA PMID:18485871; IEA
- RRP9: located in, IDA PMID:26867678; NAS PMID:34516797; IDA PMID:9418896; IEA
- RRS1: is active in, IBA | located in, IDA; IDA PMID:19465021; IEA
- RSL1D1: is active in, IBA | located in, IDA; IDA PMID:18678645; IEA
- S100A16: located in, IDA PMID:17030513; IEA
- SAP30L: located in, IDA PMID:18070604; IDA PMID:19015240; IEA
- SBDS: located in, IDA PMID:15860664; IDA PMID:17475909; IEA
- SDAD1: is active in, IBA | located in, IDA; IDA PMID:11790298; IEA
- SDCBP2: located in, IDA PMID:15961997; IEA
- SF3B1: located in, NAS PMID:23555303
- SIRT1: located in, IDA PMID:15469825; IDA PMID:18485871
- SIRT7: located in, IDA PMID:16079181; IDA PMID:24207024; IDA PMID:28426094; IDA PMID:28886238; 1 more
- SLC29A2: located in, TAS PMID:7639753
- SMARCA4: located in, IDA; IDA PMID:22368283
- SMARCA5: located in, NAS PMID:16678107; NAS PMID:23555303
- SMARCB1: located in, IDA PMID:22368283
- SMG6: located in, IDA; IDA PMID:12676087; IEA
- SMUG1: located in, IDA PMID:12161446
- SNU13: located in, IDA PMID:10593953; NAS PMID:34516797; IPI PMID:39570315; IEA
- SP100: located in, IMP PMID:11313457; IDA PMID:9973607
- SPIN1: located in, IDA PMID:21960006; IEA
- SPTBN1: located in, IDA PMID:9537418
- SPTY2D1 (SPT2 chromatin protein domain containing 1): is active in, IBA | located in, IDA; ISS; IEA
- SRP19: located in, IDA PMID:10618370; IEA
- SRP68: located in, TAS PMID:10618370; IEA
- SURF6: is active in, IBA | located in, IDA; TAS PMID:10675619; IEA
- SUV39H1: located in, IDA PMID:18485871
- SYNE1 (spectrin repeat containing nuclear envelope protein 1): located in, IDA (part of skin fibroblast; part of dermis; part of vascular associated smooth muscle cell) PMID:24862572
- TAF1 (TATA-box binding protein associated factor 1): colocalizes with, IDA PMID:12498690
- TAF1C: located in, IDA PMID:12498690; IEA
- TBL3: is active in, IBA | located in, IDA; NAS PMID:34516797; IEA
- TCIM: located in, IDA PMID:16424001; IEA
- TCOF1: is active in, IBA | located in, IDA PMID:15249688; IDA PMID:23203802; IDA PMID:36411431; TAS PMID:9096354; 1 more
- TENT4A: is active in, IBA | located in, TAS
- TENT4B: is active in, IBA | located in, IDA; IDA PMID:21855801; TAS; IEA
- TERF1 (telomeric repeat binding factor 1): located in, IDA PMID:11701125; IDA PMID:17389648; IDA PMID:19265708; IDA PMID:21119197; 1 more
- TERT: located in, IDA PMID:22226966; NAS PMID:26194824; IEA
- TFIP11: located in, IDA PMID:17389648
- TOP1: is active in, IBA | located in, IMP PMID:14654701; IDA PMID:9049244; IEA
- TOP2A: located in, IDA; IDA PMID:17567603; IDA PMID:8299728; IDA PMID:9155056
- TOP2B: located in, IDA PMID:8299728; IDA PMID:9155056
- TP53: located in, IDA PMID:12080348
- TRAIP: located in, IDA PMID:27462463; IDA PMID:30165463; IEA | part of, IDA PMID:27462463
- TRMT10A: located in, IDA; IDA PMID:24204302; IEA
- TRMT1L: is active in, IDA PMID:28784718; IDA PMID:39786998 | located in, IEA
- TSPYL2: located in, IDA PMID:11395479
- TSR1: is active in, IBA | located in, ISS; IEA
- TUT1: located in, IDA PMID:16790842; IEA
- UBTF: located in, IDA PMID:12498690; IDA PMID:22368283; ISS; IEA
- URB1 (URB1 ribosome biogenesis factor): is active in, IBA | located in, NAS PMID:12429849; IDA PMID:16963496; IEA
- USP17L24 (ubiquitin specific peptidase 17 like family member 24): located in, IDA PMID:17109758; IEA
- USP36: located in, IDA; IDA PMID:19208757; IDA PMID:25775507; IEA
- UTP11 (UTP11 small subunit processome component): located in, IDA; IDA PMID:11860508; NAS PMID:34516797; IEA
- UTP14A: located in, IDA; IDA PMID:27798105; NAS PMID:34516797; IEA
- UTP15: is active in, IBA | located in, IDA; IDA PMID:24219289; NAS PMID:34516797; IEA
- UTP18: located in, IDA; NAS PMID:34516797; IEA
- UTP20: located in, IDA; IDA PMID:16458307; NAS PMID:34516797; IEA; 1 more
- UTP25: located in, IDA PMID:23357851; IDA PMID:27657329; IEA
- UTP3: located in, IDA; NAS PMID:34516797; IEA
- UTP4: located in, IDA PMID:16225863; IDA PMID:17699751; NAS PMID:34516797; IEA
- UTP6: located in, IDA; NAS PMID:34516797; IEA
- VCX: located in, IDA PMID:12862317
- VCX3A: located in, ISS
- VCX3B: located in, ISS
- WDR12: located in, IDA PMID:16043514; IEA
- WDR3: located in, IDA; NAS PMID:34516797; IEA
- WDR36: located in, NAS PMID:34516797; IEA
- WDR43 (WD repeat domain 43): is active in, IBA | located in, IDA PMID:17699751; IDA PMID:24219289; NAS PMID:34516797; IEA
- WDR46: located in, IDA; NAS PMID:34516797; IEA
- WDR55: located in, IDA; ISS; IEA
- WDR74: colocalizes with, IDA PMID:26456651 | is active in, IBA | located in, IDA; IDA PMID:12429849; IDA PMID:28416111; IMP PMID:29107693; 1 more
- WDR75: is active in, IBA | located in, IDA PMID:17699751; NAS PMID:34516797; IEA
- WRN: located in, IDA PMID:11420665; IDA PMID:12181313; IDA PMID:12944467; IDA PMID:15200954; 5 more
- XPO1: located in, IDA PMID:23782956; IEA
- XRCC1: located in, IDA PMID:28002403
- XRCC5: located in, IDA PMID:32103174; IEA
- XRCC6 (X-ray repair cross complementing 6): located in, IDA PMID:27829214
- XRN2: located in, IDA; IDA PMID:12429849; IEA
- YY1AP1: located in, IDA PMID:27939641; IEA
- ZCCHC4 (zinc finger CCHC-type containing 4): is active in, IBA | located in, IDA PMID:30531910; IDA PMID:31799605; IEA
- ZCCHC7: located in, IDA; TAS; IEA
- ZFP69B: located in, IDA PMID:29851555
- ZNF274: located in, TAS PMID:10777669; IEA
- ZNF346: located in, IDA; IDA PMID:10488071; IEA
- ZNF655: located in, IDA PMID:15558030
- ZPR1: located in, IDA PMID:9763455; IDA PMID:9852145; IEA

Genes annotated directly: located in, IDA (220):
ELAVL1, TAOK2, NARF, GON7, FAM193B, DUX4, RGCC, ZFP91, SIX1, MYSM1, ETV4, TXK, FAU, MAPKBP1, LDB2, SUMO1, RPL19, SETMAR, METTL22, HDHD3, THAP2, RARA, OSBPL3, THUMPD3, INO80E,
BATF3, FBXO11, TULP3, YAP1, SPC24, CHD3, PAX9, FOXM1, ZNF506, EDF1, TBC1D1, MAK, PITX1, SPG11, ARID5A, FIRRM, CDCA7L, RAC1, NRIP1, BRWD1, PIM1, HOXD9, TWIST2, MBIP, RPL8,
REV1, TLK2, MTUS1, ZSCAN26, RPL13, HMGA2, MAGED2, KLF6, GPER1, CUTC, RBL2, ZNF771, C2CD4A, ATXN1L, ATF6, PYDC2, CENPV, TMA16, LRWD1, RXRB, ANAPC11, FAM133B, MAP1S, NUCKS1, RPL27,
CSTB, C12orf43, ZNF444, XPO6, RPS6KA3, HIRIP3, ZNF554, SRPK2, RGS12, ERGIC2, NRG2, MOB1B, WEE1, SMC2, SFR1, ZNF622, EID3, RBMX2, PPIL1, KLHL7, INTS4, MACROD2, NTRK3, ZBTB14, DDX23,
RORA, HMGB2, STAG3, SF3B3, SNRNP35, UCHL5, SLBP, SMAD2, CAMKMT, RPL9, RNF169, EIPR1, PIK3CB, KIF18B, TAF13, SELENBP1, ZNF800, SMG7, ERF, NUB1, ZNF146, KLLN, MAGEH1, SUZ12, DDX28,
AXIN1, UBE2M, DOLK, UBLCP1, TMX1, REXO5, RPL29, NCAPD2, MOB2, SIRT2, HMGN2, STK24, RBBP5, SCAF11, ATF6B, MAD2L1BP, MIF4GD, DGKQ, HMGB3, RTF2, SKP2, STAG2, METTL5, L3MBTL3, RESF1,
GLI2, ZNF354A, ZNF16, FANCD2, HECTD1, RPS27L, EMX1, ARL2, E2F8, XIAP, PRDM5, PTPN6, PNKP, MCM10, EPC1, ZNF641, SAPCD2, RAD51, ZMYND8, SNAPC1, LRP1, AIRIM, TNPO1, BRF2, ZNF404,
GLE1, NAA50, TP53TG5, SGF29, PELI1, LDOC1, BMAL2, CCNY, NFX1, TANK, RPS26, ZNF577, ATF3, CMAS, PTPN11, XNDC1N, CHP2, HOMEZ, FOXI1, RPL10A, SUB1, DUSP21, SETD7, CCDC137, EN2,
ZNF175, FGF18, ZZZ3, MED27, INKA2, DFFB, UBE2I, NOVA1, ZNF692, PPM1D, TRA2A, ABHD14B, DNTTIP1, ORC4, PRMT6, ATXN1, IFI35, ACTR2, RPAP2, PRDM1

Genes annotated directly: located in, IEA (343):
LOC105377177, Homo sapiens (human) ncRNA, HERVK_113, ISG20L2, LOC550113, SPATA24, MTDH, SNHG18, LOC124906382, POLR1A, HNRNPM, SNORD114-4, RBBP6, RPL32P3, RNU105B, SNHG9, LOC124904382, NKX1-2, RUNDC3A-AS1, SNHG8, REV3L, Homo sapiens (human) HSALNT0238245, RPS12, PNMA3, SNORD105B,
LOC124902595, SNHG16, RPS27, RPS23, PUS1, SCARNA5, SNORD115-45, SNHG7, SNORD13D, Homo sapiens (human) HSALNT0316321, Homo sapiens (human) non-protein coding lnc-FGFR1OP-5:1, Homo sapiens (human) non-protein coding lnc-GRAP-3:2, CUL2, SNHG10, BAIAP2L1, LOC124903437, RPP40, SNORA58, PLK5, SNHG5, DYRK1B, UTP14C, DANCR, MIR664A, DDX17

GO term: nucleolus
A small, dense body one or more of which are present in the nucleus of eukaryotic cells. It is rich in RNA and protein, is not bounded by a limiting membrane, and is not seen during mitosis. Its prime function is the transcription of the nucleolar DNA into 45S ribosomal-precursor RNA, the processing of this RNA into 5.8S, 18S, and 28S components of ribosomal RNA, and the association of these components with 5S RNA and proteins synthesized outside the nucleolus. This association results in the formation of ribonucleoprotein precursors; these pass into the cytoplasm and mature into the 40S and 60S subunits of the ribosome.
Identifier: GO:0005730
Parent terms: is a intracellular membraneless organelle; part of nuclear lumen
Child terms with annotated genes: RNA polymerase I transcription regulator complex (6); fibrillar center (108); dense fibrillar component (2); granular component (6); nucleolar ribonuclease P complex (10); RNA polymerase I complex (13); nucleolar chromatin (1); box H/ACA snoRNP complex (4); small-subunit processome (74); Pwp2p-containing subcomplex of 90S preribosome (6); t-UTP complex (6); UTP-C complex (3); Mpp10 complex (3); eNoSc complex (3); PeBoW complex (3); nucleolar exosome (RNase complex) (10); B-WICH complex (8)
